Organism: Arabidopsis thaliana
Source: AGRIS AtRegNet

Confirmed direct targets, activated, PMID 18952777 (4):
AtMYB103, KNAT7, MYB46, NAC010

Confirmed direct targets, activated, PMID 19808805 (1):
- MYB84 (myb domain protein 84)

Transcription factor: NAC066 (AT3G61910)
